Organism: Canis lupus familiaris
Source: Gene Ontology annotations
Aspect: molecular function
Evidence codes: IBA biological aspect of ancestor; IEA electronic annotation

Genes annotated directly (2):
- GC: enables, IEA
- VDR: enables, IBA

GO term: vitamin D binding
Binding to vitamin D, any of a group of related, fat-soluble compounds that are derived from delta-5,7 steroids and play a central role in calcium metabolism. Specific forms of vitamin D include calciferol (ergocalciferol; vitamin D2) and cholecalciferol (calciol; vitamin D3).
Identifier: GO:0005499
Parent terms: is a steroid binding; is a vitamin binding
Child terms with annotated genes: D3 vitamins binding (1)
